microRNA set: epithelial tube branching involved in lung morphogenesis (GO:0060441)
Species: Mus musculus
Database: miEAA, GO Annotations indirect mature

microRNAs (63):
- mmu-let-7a-5p
- mmu-miR-106b-5p
- mmu-miR-1192
- mmu-miR-124-3p
- mmu-miR-124-5p
- mmu-miR-126a-5p
- mmu-miR-134-5p
- mmu-miR-138-5p
- mmu-miR-143-3p
- mmu-miR-145a-5p
- mmu-miR-155-5p
- mmu-miR-15a-5p
- mmu-miR-17-5p
- mmu-miR-185-5p
- mmu-miR-1912-3p
- mmu-miR-1943-5p
- mmu-miR-196a-5p
- mmu-miR-200a-3p
- mmu-miR-200c-3p
- mmu-miR-202-3p
- mmu-miR-202-5p
- mmu-miR-203-5p
- mmu-miR-206-3p
- mmu-miR-20a-5p
- mmu-miR-210-3p
- mmu-miR-21a-5p
- mmu-miR-223-3p
- mmu-miR-26a-5p
- mmu-miR-29b-3p
- mmu-miR-3065-5p
- mmu-miR-30e-5p
- mmu-miR-31-5p
- mmu-miR-324-3p
- mmu-miR-329-3p
- mmu-miR-33-5p
- mmu-miR-338-3p
- mmu-miR-343
- mmu-miR-344d-3p
- mmu-miR-344e-3p
- mmu-miR-3473a
- mmu-miR-3473c
- mmu-miR-362-3p
- mmu-miR-362-5p
- mmu-miR-410-3p
- mmu-miR-425-5p
- mmu-miR-434-3p
- mmu-miR-466i-3p
- mmu-miR-466l-3p
- mmu-miR-494-3p
- mmu-miR-495-3p
- mmu-miR-541-5p
- mmu-miR-669a-3-3p
- mmu-miR-669a-3p
- mmu-miR-669o-3p
- mmu-miR-680
- mmu-miR-686
- mmu-miR-690
- mmu-miR-709
- mmu-miR-712-5p
- mmu-miR-758-3p
- mmu-miR-7b-5p
- mmu-miR-882
- mmu-miR-9-5p
